GO0030275 lrr domain binding
Mus musculus, miEAA, miRWalk GO mature

microRNAs (12):
mmu-miR-19b-3p, mmu-miR-301b-3p, mmu-miR-362-5p, mmu-miR-223-3p, mmu-miR-17-5p, mmu-miR-7b-5p, mmu-miR-324-3p, mmu-miR-541-5p, mmu-miR-340-5p, mmu-miR-30e-5p, mmu-miR-297a-5p, mmu-miR-24-3p
